Organism: Mus musculus
Source: Mouse Genome Informatics, Mammalian Phenotype annotations of single-gene genotypes

Genes whose perturbation gives this phenotype (26):
- Atp6v0a1 (ATPase, H+ transporting, lysosomal V0 subunit A1): Atp6v0a1<em2Hisa>/Atp6v0a1<em2Hisa> PMID:33833240
- Cacna1b (calcium channel, voltage-dependent, N type, alpha 1B subunit): Cacna1b<tm1Hssh>/Cacna1b<tm1Hssh> PMID:19004821
- Cacna2d2 (calcium channel, voltage-dependent, alpha 2/delta subunit 2): Cacna2d2<du-2J>/Cacna2d2<du-2J> PMID:23732642
- Cc2d1a (coiled-coil and C2 domain containing 1A): Cc2d1a<tm1Zjc>/Cc2d1a<tm1Zjc> PMID:21273312
- Chd8 (chromodomain helicase DNA binding protein 8): Chd8<tm1.1Csbd>/Chd8<+> PMID:30104731
- Cntnap4 (contactin associated protein-like 4): Cntnap4<tm1Pele>/Cntnap4<tm1Pele> PMID:24870235
- Gabra1 (gamma-aminobutyric acid type A receptor subunit alpha 1): Gabra1<tm1.1Geh>/Gabra1<+> PMID:26054439; Gabra1<tm1.1Mjga>/Gabra1<+> PMID:26054439
- Gabra2 (gamma-aminobutyric acid type A receptor subunit alpha 2): Gabra2<tm1.1Geh>/Gabra2<tm1.1Geh> PMID:20807777
- Gabrb1 (gamma-aminobutyric acid type A receptor subunit beta 1): Gabrb1<m1Qnma>/Gabrb1<+> PMID:24281383; Gabrb1<m2Qnma>/Gabrb1<+> PMID:24281383
- Gabrg2 (gamma-aminobutyric acid type A receptor, subunit gamma 2): Gabrg2<tm1.1Stmo>/Gabrg2<+> PMID:19903874
- Glra1 (glycine receptor, alpha 1 subunit): Glra1<m1Cpai>/Glra1<m1Cpai> PMID:28724750
- Gm41261 (predicted gene, 41261): Gm41261<em1Geh>/Gm41261<em1Geh> PMID:38373108
- Kcna2 (potassium voltage-gated channel, shaker-related subfamily, member 2): Kcna2<Pgu>/Kcna2<Pgu> PMID:20696761; Kcna2<Pgu>/Kcna2<+> PMID:20696761
- Lhfpl4 (lipoma HMGIC fusion partner-like protein 4): Lhfpl4<tm1Lex>/Lhfpl4<tm1Lex> PMID:28978485
- Mecp2 (methyl CpG binding protein 2): Mecp2<tm1.1Bird>/Y PMID:21068835
- n-TRtct5 (nuclear encoded tRNA arginine 5 (anticodon TCT)): n-TRtct5<tm2.1Slac>/n-TRtct5<tm2.1Slac> PMID:32853550
- Nbea (neurobeachin): Nbea<Gt(RRK418)Byg>/Nbea<Gt(RRK418)Byg> PMID:19723784
- Nlgn2 (neuroligin 2): Nlgn2<tm1.1Gchn>/Nlgn2<tm1.1Gchn> PMID:29859117
- Nptn (neuroplastin): Nptn<tm1.2Mtg>/Nptn<tm1.2Mtg> PMID:24554721
- Ptprt (protein tyrosine phosphatase receptor type T): Ptprt<m1Rgsc>/Ptprt<m1Rgsc> PMID:32938684
- Rbfox3 (RNA binding protein, fox-1 homolog (C. elegans) 3): Rbfox3<tm1a(EUCOMM)Hmgu>/Rbfox3<tm1a(EUCOMM)Hmgu> PMID:26619789
- Scn1a (sodium channel, voltage-gated, type I, alpha): Scn1a<tm1.1Swl>/Scn1a<+> PMID:25725421
- Slc6a5 (solute carrier family 6 (neurotransmitter transporter, glycine), member 5): Slc6a5<tm1Betz>/Slc6a5<tm1Betz> PMID:14622583
- Syngap1 (synaptic Ras GTPase activating protein 1 homolog (rat)): Syngap1<tm1Rlh>/Syngap1<+> PMID:23141534
- Vps54 (VPS54 GARP complex subunit): Vps54<wr>/Vps54<wr> PMID:20643756
- Zdhhc7 (zinc finger, DHHC domain containing 7): Zdhhc7<tm1.1Wqz>/Zdhhc7<tm1.1Wqz> PMID:31183559

Further genes annotated to more specific terms (28):
Arhgap32, Atp1a3, Baiap3, Bckdk, Ca1, Clstn3, Dlx6os1, Eif4ebp2, Eif4g1, Fgf13, Fgf7, Git1, Grid2, Igsf21, Igsf9, Kctd13, Lhx6, Lrfn3, Pacsin1, Plaa, Rem2, Shank3, Slc6a3, Slc9a9, Slitrk3,
Stx1b, Tbr1, Trim3

Phenotype: abnormal miniature inhibitory postsynaptic currents
defect in the size or duration of spontaneous currents detected in postsynaptic cells that occur in the absence of an inhibitory impulse
Identifier: MP:0009435
Synonyms: abnormal miniature inhibitory post-synaptic currents; abnormal mIPSCs; abnormal sIPSCs; abnormal spontaneous inhibitory post-synaptic currents; abnormal spontaneous inhibitory postsynaptic currents
Parent terms: is a abnormal CNS synaptic transmission
Child terms with annotated genes: abnormal miniature inhibitory postsynaptic current amplitude (25); abnormal miniature inhibitory postsynaptic current frequency (34)
